Gene set: cell component localization variant
Species: Caenorhabditis elegans
Database: WormEnrichr library Phenotype AutoRIF Predicted zscore
Set type: genes predicted for the term from their co-expression with genes already linked to it

Genes (200):
acc-4, acr-12, acy-2, ags-3, alr-1, amt-3, apt-9, arrd-17, arrd-6, B0563.6, bug-1, C01C4.2, C03B1.6, C03H5.6, C05E11.3, C06E7.2, C29H12.6, cab-1, cah-2, cal-4, ccb-1, cdka-1, ceh-17, ceh-24, cest-19,
cha-1, che-12, cho-1, ckr-1, cle-1, clh-2, cls-3, cmk-1, cpna-5, crf-1, D1005.6, daf-19, daf-37, DH11.5, dop-3, dop-5, drn-1, dsh-1, eat-4, F10E7.9, F14B6.2, F25E5.16, F28E10.1, F33G12.6, F35A5.8,
F38B7.3, F49E12.7, F53A2.1, F54C9.7, F54E4.3, F54G2.1, fbxa-152, flp-1, flp-27, fmil-1, frm-8, gar-2, glc-3, glr-3, glr-5, goa-1, gpr-158, grk-1, H01G02.3, jip-1, jnk-1, K02F2.5, K04E7.1, K09F5.6, kcnl-1,
kcnl-4, kvs-2, ldb-1, lgc-38, lgc-46, lgc-58, lge-1, lim-4, lron-5, M01G12.5, M02F4.9, M03C11.1, madd-4, mapk-15, mec-17, mec-2, mec-7, mec-9, mfsd-6, miz-1, nanp-1, ncx-4, nex-4, nhr-1, nlf-1,
nmr-1, npr-16, npr-18, npr-2, npr-29, npr-3, npr-7, nrsn-1, nrx-1, nssp-30, nssp-56, nssp-60, nssp-70, pdf-1, pghm-1, pll-1, prhg-1, ptp-3, qui-1, R02D5.6, R02E12.4, rab-3, rbf-1, rga-6, rgs-1,
rgs-6, sad-1, sbt-1, ser-2, sipa-1, snet-1, sng-1, snn-1, snt-1, snt-3, snt-4, sol-1, sphr-1, sprr-1, sre-23, sri-2, srsy-2, sru-14, srw-10, srw-11, srx-1, srx-81, srx-84, ssr-2, sto-2,
sto-4, sto-6, str-38, sul-2, syd-1, T06G6.3, T10B5.4, T13A10.2, T27A10.2, T28D6.5, tag-180, tbc-16, tbc-8, tmem-132, tpan-1, trk-1, tsp-7, twk-17, twk-43, twk-48, tyra-2, tyra-3, ubc-17, ubc-21, unc-1,
unc-10, unc-119, unc-17, unc-18, unc-2, unc-25, unc-41, unc-46, unc-47, unc-79, unc-80, unc-86, VM106R.1, W05H12.1, Y106G6G.2, Y52B11A.4, Y54E10BL.3, Y67A10A.7, Y6B3B.7, Y73F8A.5, zag-1, ZK265.7, ZK287.1, ZK54.3, znf-474
